PMC7552066 F7
Homo sapiens, Enrichr library PFOCR Pathways 2023

Study: PMC7552066
Set type: genes read from a pathway figure of a published paper
Resource: https://pfocr.wikipathways.org/

Genes (11):
EGF, EGFR, EPO, FBXW7, JAK1, JAK2, JAK3, KLF13, PDZRN3, STAT5A, TYK2
